MASP2 (Homo sapiens): relations recorded in curated interaction databases

MASP2 interacts with ALB (IntAct) [PMID 22854970]; C4A (IntAct/BioGRID) [PMID 22071314, 23785123, 34290717, 888800000002]; C4B (IntAct) [PMID 22071314, 23785123, 34290717]; C4B_2 (IntAct) [PMID 22071314, 23785123, 34290717]; COLEC10 (IntAct) [PMID 24174618]; COLEC11 (IntAct) [PMID 24174618]; EP300 (BioGRID) [PMID 33742100]; FCN1 (IntAct/HPRD) [PMID 10679061, 16116205]; FCN2 (IntAct/BioGRID/HPRD) [PMID 12421953, 15117939, 23785123]; FCN3 (IntAct/HPRD) [PMID 11907111, 23785123]; FZR1 (BioGRID) [PMID 33306668]; MASP1 (IntAct/BioGRID/HPRD) [PMID 10679061, 10878362, 11907111, 22607836, 23785123]; MBL2 (IntAct/BioGRID/HPRD) [PMID 10878362, 11290788, 15117939, 22607836, 27104295, 32041782 and 1 more]; SERPING1 (IntAct/BioGRID/HPRD) [PMID 10946292, 25359215]; TFPI (IntAct) [PMID 25359215]; TRIM67 (BioGRID) [PMID 36215168]; ZRANB1 (BioGRID) [PMID 35944360].